Organism: Gallus gallus
Source: miEAA, miRBase Chromosomes mature

microRNAs (2):
- gga-miR-7478-3p
- gga-miR-7478-5p

microRNA set: AADN04001825.1
